Organism: Rattus norvegicus
Source: Gene Ontology annotations
Aspect: cellular component
Evidence codes: ISO sequence orthology

Genes annotated directly (1):
- Apoe (apolipoprotein E): part of, ISO

GO term: chylomicron remnant
A lipoprotein particle that is derived from a mature chylomicron particle by the removal of triglycerides from the chylomicron core by lipoprotein lipase and the subsequent loss of surface components. It characteristically contains apolipoprotein E (APOE) and is cleared from the blood by the liver.
Identifier: GO:0034360
Parent terms: is a chylomicron
